Relations of Homo sapiens ODF2L in curated interaction databases, through Pathway Commons

ODF2L interacts with ANAPC2 (BioGRID) [PMID 34079125]; APEX1 (BioGRID) [PMID 28986522]; APP (BioGRID) [PMID 21832049]; BORCS6 (IntAct/BioGRID) [PMID 26186194, 28514442, 33961781, 34079125]; BRK1 (BioGRID) [PMID 33961781]; CCDC14 (BioGRID) [PMID 34079125]; CEP126 (IntAct/BioGRID/HPRD) [PMID 16169070]; CEP128 (IntAct/BioGRID) [PMID 26638075]; CEP135 (BioGRID) [PMID 34079125]; CFAP184 (BioGRID) [PMID 33961781]; CHD4 (IntAct/BioGRID) [PMID 30021884]; EMILIN1 (IntAct/BioGRID) [PMID 28514442, 33961781]; ERBB2 (IntAct/BioGRID) [PMID 31980649]; ERBB3 (IntAct/BioGRID/HPRD) [PMID 16169070]; FBXO7 (BioGRID) [PMID 27503909]; GAPDHS (IntAct/BioGRID) [PMID 28514442, 33961781]; HACL1 (IntAct/BioGRID) [PMID 28514442, 33961781]; HNRNPL (BioGRID) [PMID 28611215]; HTT (IntAct) [PMID 17500595]; INSYN1 (BioGRID) [PMID 33961781]; KRT18 (BioGRID) [PMID 34079125]; KRT19 (BioGRID) [PMID 34079125]; KRT38 (BioGRID) [PMID 33961781]; MED4 (IntAct/BioGRID) [PMID 25281560]; MEOX2 (BioGRID) [PMID 32296183].
ODF2L interacts with MIB1 (BioGRID) [PMID 31462741]; NDC80 (BioGRID) [PMID 34079125]; NDEL1 (IntAct) [PMID 31413325]; NINL (BioGRID) [PMID 28718761]; NPM2 (IntAct/BioGRID) [PMID 28514442, 33961781]; NXF1 (BioGRID) [PMID 22658674]; ODF2 (IntAct/BioGRID) [PMID 26638075, 33961781]; PCM1 (IntAct/BioGRID) [PMID 26638075, 34079125]; PCNT (IntAct) [PMID 35914814]; PIPOX (IntAct/HPRD) [PMID 16169070]; PPP1R13B (BioGRID) [PMID 33961781]; PRSS23 (IntAct/BioGRID/HPRD) [PMID 16169070]; RET (BioGRID) [PMID 26638075, 34079125]; S100P (BioGRID) [PMID 33961781]; TRAF3IP1 (IntAct) [PMID 31413325]; ZMAT2 (IntAct/BioGRID) [PMID 28514442, 33961781].